Organism: Rattus norvegicus
Source: Gene Ontology annotations
Aspect: biological process
Evidence codes: IDA direct assay; IEA electronic annotation; IMP mutant phenotype; ISO sequence orthology; ISS sequence or structural similarity; NAS non-traceable author statement

Genes annotated directly (15):
- Agtr2 (angiotensin II receptor, type 2): involved in, IMP PMID:22184331
- Dab2ip (DAB2 interacting protein): involved in, ISS; ISO
- Fth1 (ferritin heavy chain 1): involved in, IDA PMID:9924025; ISO
- Gstp1 (glutathione S-transferase pi 1): involved in, ISS; ISO
- Ifng (interferon gamma): involved in, IDA PMID:1906384
- Lta (lymphotoxin alpha): involved in, IDA PMID:1080770
- Lzts2 (leucine zipper tumor suppressor 2): involved in, IDA PMID:17351128
- Mir152 (microRNA 152): involved in, IDA PMID:25194984
- Mir499a (microRNA 499a): involved in, IMP PMID:37676431
- Mmp9 (matrix metallopeptidase 9): involved in, IMP PMID:22490164
- Nf1 (neurofibromin 1): involved in, ISS; ISO
- Pex2 (peroxisomal biogenesis factor 2): involved in, IEA; ISO
- Thy1 (Thy-1 cell surface antigen): involved in, NAS PMID:10409250
- Tp53 (tumor protein p53): acts upstream of or within, ISO | involved in, ISO
- Tsc2 (TSC complex subunit 2): involved in, IDA PMID:18056446

Genes annotated directly: involved in, ISO (13):
Trim32, Nlrc3, Myc, Sfrp1, Parp10, B4galt7, Emd, Cdc73, Pawr, Cd300a, Med25, Tp53inp1, Mir494

Genes annotated directly: acts upstream of or within, ISO (10):
- Ski (Ski proto-oncogene)
- Med31 (mediator complex subunit 31)
- C1ql4 (complement C1q like 4)
- Pmaip1 (phorbol-12-myristate-13-acetate-induced protein 1)
- Bax (BCL2 associated X, apoptosis regulator)
- Fbxo4 (F-box protein 4)
- Dach1 (dachshund family transcription factor 1)
- Ifi30 (IFI30, lysosomal thiol reductase)
- Morc3 (MORC family CW-type zinc finger 3)
- Sod2 (superoxide dismutase 2)

Further genes annotated to more specific terms (3):
- Kcnn4 (potassium calcium-activated channel subfamily N member 4)
- Mir30a (microRNA 30a)
- Pparg (peroxisome proliferator-activated receptor gamma)

GO term: negative regulation of fibroblast proliferation
Any process that stops, prevents, or reduces the frequency, rate or extent of multiplication or reproduction of fibroblast cells.
Identifier: GO:0048147
Synonyms: down regulation of fibroblast proliferation; down-regulation of fibroblast proliferation; downregulation of fibroblast proliferation
Parent terms: is a negative regulation of cell population proliferation; is a regulation of fibroblast proliferation
Regulates: negatively regulates fibroblast proliferation
Child terms with annotated genes: negative regulation of hepatic stellate cell proliferation (2); negative regulation of pancreatic stellate cell proliferation (1)
